# ST-segment elevation myocardial infarction (STEMI)

Organism: Homo sapiens
Source: DisGeNET, all sources
Class: Disease or Syndrome

Score below 0.1, mostly text-mined (51):
- P2RY12 (purinergic receptor P2Y12)
- SERPINA5 (serpin family A member 5)
- ACE (angiotensin I converting enzyme)
- LCN2 (lipocalin 2)
- AGT (angiotensinogen)
- AGTR1 (angiotensin II receptor type 1)
- CHI3L1 (chitinase 3 like 1)
- CRP (C-reactive protein)
- CST3 (cystatin C)
- EPO (erythropoietin)
- NR3C2 (nuclear receptor subfamily 3 group C member 2)
- ST2 (suppression of tumorigenicity 2)
- AGER (advanced glycosylation end-product specific receptor)
- ANPEP (alanyl aminopeptidase, membrane)
- AXL (AXL receptor tyrosine kinase)
- AZU1 (azurocidin 1)
- VPS51 (VPS51 subunit of GARP complex)
- CTSS (cathepsin S)
- CYP2C19 (cytochrome P450 family 2 subfamily C member 19)
- GAS6 (growth arrest specific 6)
- GJA1 (gap junction protein alpha 1)
- HMGB1 (high mobility group box 1)
- IGFBP4 (insulin like growth factor binding protein 4)
- IL1B (interleukin 1 beta)
- LDLR (low density lipoprotein receptor)
- LGALS3 (galectin 3)
- LPA (lipoprotein(a))
- MMP9 (matrix metallopeptidase 9)
- MMP12 (matrix metallopeptidase 12)
- MPO (myeloperoxidase)
- PPIA (peptidylprolyl isomerase A)
- PTX3 (pentraxin 3)
- REN (renin)
- S100A1 (S100 calcium binding protein A1)
- SDC1 (syndecan 1)
- THBS1 (thrombospondin 1)
- CRISP2 (cysteine rich secretory protein 2)
- VASP (vasodilator stimulated phosphoprotein)
- CXCR4 (C-X-C motif chemokine receptor 4)
- PLA2G7 (phospholipase A2 group VII)
- IL33R (interleukin 33 receptor)
- ADIPOQ (adiponectin, C1Q and collagen domain containing)
- HPSE (heparanase)
- ESM1 (endothelial cell specific molecule 1)
- DESI1 (desumoylating isopeptidase 1)
- BTNL2 (butyrophilin like 2)
- SPZ1 (spermatogenic leucine zipper 1)
- SLC35G1 (solute carrier family 35 member G1)
- PRSS55 (serine protease 55)
- PCSK9 (proprotein convertase subtilisin/kexin type 9)
- MIR223 (microRNA 223)

UMLS: C4699152
